# abnormal phalanx morphology

Organism: Mus musculus
Source: Mouse Genome Informatics, Mammalian Phenotype annotations of single-gene genotypes

any structural anomaly of any of the long bones of the digits

Genes whose perturbation gives this phenotype (57):
- Trp63 (transformation related protein 63): Trp63<tm2Brd>/Trp63<tm2Brd> PMID:10227293; Trp63<tm1Brd>/Trp63<tm1Brd> PMID:10227293; Trp63<tm1Aam>/Trp63<+> PMID:18326838
- Mirc1: Mirc1<tm1.2Tyj>/Mirc1<tm1.2Tyj> PMID:21892160; Mirc1<tm1.2Tyj>/Mirc1<tm1.2Tyj> PMID:26029871; Mirc1<tm4.1Aven>/Mirc1<tm4.1Aven> PMID:26029871
- Irf6 (interferon regulatory factor 6): Irf6<Gt(OST398253)Lex>/Irf6<Gt(OST398253)Lex> PMID:17041601
- Slc10a7 (solute carrier family 10 (sodium/bile acid cotransporter family), member 7): Slc10a7<tm1a(EUCOMM)Hmgu>/Slc10a7<tm1a(EUCOMM)Hmgu> PMID:30082715
- Dlx5 (distal-less homeobox 5): Dlx5/Dlx6<tm1Levi>/Dlx5/Dlx6<tm1Levi> PMID:12112878
- Hoxd11 (homeobox D11): Hoxd11<tm1Ipc>/Hoxd11<tm1Ipc> PMID:7816839; Hoxd11<tm2.1(Hoxd11)Mrc>/Hoxd11<tm2.1(Hoxd11)Mrc> PMID:12217321
- Gas1 (growth arrest specific 1): Gas1<tm1Fan>/Gas1<tm1Fan> PMID:12399319
- Fgr (FGR proto-oncogene, Src family tyrosine kinase): Fgr<Mhdaali18>/Fgr<Mhdaali18> PMID:16964445
- Ror2 (receptor tyrosine kinase-like orphan receptor 2): Ror2<tm1Gdy>/Ror2<tm1Gdy> PMID:10700181; Ror2<tm1Anec>/Ror2<tm1Anec> PMID:18353862
- Chuk (conserved helix-loop-helix ubiquitous kinase): Chuk<tm1Mka>/Chuk<tm1Mka> PMID:10195896; Chuk<tm1Ver>/Chuk<tm1Ver> PMID:10346820
- Ift88 (intraflagellar transport 88): Ift88<Tg737Rpw>/Ift88<Tg737Rpw> PMID:12701101
- Ccp110 (centriolar coiled coil protein 110): Ccp110<tm1.2Asw>/Ccp110<tm1.2Asw> PMID:26965371
- Gdf5 (growth differentiation factor 5): Gdf5<bp-3J>/Gdf5<bp-3J> PMID:9012517; Gdf5<brp>/Gdf5<brp> PMID:17085896; Gdf5<bp>/Gdf5<bp>; 5 more
- Sc5d (sterol-C5-desaturase): Sc5d<tm1Fdp>/Sc5d<tm1Fdp> PMID:12812989
- Asap1 (ArfGAP with SH3 domain, ankyrin repeat and PH domain1): Asap1<Gt(RRS873)Byg>/Asap1<Gt(RRS873)Byg> PMID:31246957
- Pstpip2 (proline-serine-threonine phosphatase-interacting protein 2): Pstpip2<Lupo>/Pstpip2<Lupo> PMID:16397132
- Cant1 (calcium activated nucleotidase 1): Cant1<tm1.1Aros>/Cant1<tm1.1Aros> PMID:30439444; Cant1<tm1.2Aros>/Cant1<tm1.2Aros> PMID:30439444
- Plagl1 (pleiomorphic adenoma gene-like 1): Plagl1<tm1Jour>/Plagl1<+> PMID:17084362
- Chsy1 (chondroitin sulfate synthase 1): Chsy1<tm1Lex>/Chsy1<tm1Lex> PMID:22280990
- Prickle1 (prickle planar cell polarity protein 1): Prickle1<tm1.2Asw>/Prickle1<tm1.2Asw> PMID:25190059
- Tbx5 (T-box 5): Tbx5<tm1.1Jse>/Tbx5<+> PMID:11572777
- Sox11 (SRY (sex determining region Y)-box 11): Sox11<tm1Weg>/Sox11<tm1Weg> PMID:15254231
- Hoxd13 (homeobox D13): Hoxd13<tm1Ddu>/Hoxd13<tm1Ddu> PMID:8106170; Hoxd13<tm1Ddu>/Hoxd13<tm1Ddu> PMID:8898214; Hoxd13<tm1Ddu>/Hoxd13<tm1Ddu> PMID:8978698; 1 more
- Sfn (stratifin): Sfn<Er>/Sfn<Er> PMID:479550
- Npr3 (natriuretic peptide receptor 3): Npr3<stri>/Npr3<stri> PMID:10468599
- Gli3 (GLI-Kruppel family member GLI3): Gli3<Xt>/Gli3<+> PMID:17400206; Gli3<tm2Blnw>/Gli3<tm2Blnw> PMID:17400206; Gli3<Xt-J>/Gli3<Xt-J> PMID:17400206; 4 more
- Pbx4 (pre B cell leukemia homeobox 4): Pbx4<em2Hncs>/Pbx4<em2Hncs> PMID:38230761
- Ihh (Indian hedgehog): Ihh<tm1.1Dcha>/Ihh<tm1.1Dcha> PMID:19252479
- Fgfr1 (fibroblast growth factor receptor 1): Fgfr1<tm2Jrt>/Fgfr1<tm2Jrt> PMID:9694798; Fgfr1<tm4Jrt>/Fgfr1<tm4Jrt> PMID:9694798
- Runx2 (runt related transcription factor 2): Runx2<tm1Ldq>/Runx2<tm1Ldq> PMID:15007057; Runx2<tm1Hkiy>/Runx2<tm1Hkiy> PMID:25244033
- Hoxa13 (homeobox A13): Hoxa13<tm1Ipc>/Hoxa13<tm1Ipc> PMID:8898214; Hoxa13<tm2Ipc>/Hoxa13<tm2Ipc> PMID:8898214; Hoxa13<tm1Ipc>/Hoxa13<+> PMID:8898214; 1 more
- Sall4 (spalt like transcription factor 4): Sall4<Gt(XE027)Byg>/Sall4<+> PMID:16380715
- Hs6st1 (heparan sulfate 6-O-sulfotransferase 1): Hs6st1<tm1Kkm>/Hs6st1<tm1Kkm> PMID:17405882
- Dlx6 (distal-less homeobox 6): Dlx5/Dlx6<tm1Levi>/Dlx5/Dlx6<tm1Levi> PMID:12112878
- Inpp5e (inositol polyphosphate-5-phosphatase E): Inpp5e<tm1.2Ssch>/Inpp5e<tm1.2Ssch> PMID:19668215
- Acvr1 (activin A receptor, type 1): Acvr1<tm1Emsh>/Acvr1<+> PMID:22508565
- Ps (polysyndactyly): Ps/Ps<+> PMID:4309830
- Jag2 (jagged 2): Jag2<tm1Grid>/Jag2<tm1Grid> PMID:9531541
- Glce (glucuronyl C5-epimerase): Glce<tm1Jpli>/Glce<tm1Jpli> PMID:12788935
- Gja1 (gap junction protein, alpha 1): Gja1<M1Jrt>/Gja1<+> PMID:16155213
- Evx2 (even-skipped homeobox 2): Evx2<tm1Ddu>/Evx2<tm1Ddu> PMID:8978698
- Shh (sonic hedgehog signaling molecule): Shh<Dsh>/Shh<+> PMID:15841179
- Col2a1 (collagen, type II, alpha 1): Col2a1<tm1Dshh>/Col2a1<tm1Dshh> PMID:24475193
- Ctsk (cathepsin K): Ctsk<tm1Ypl>/Ctsk<tm1Ypl> PMID:17210673
- Chst11 (carbohydrate sulfotransferase 11): Chst11<Gt(PT-1)1Wran>/Chst11<Gt(PT-1)1Wran> PMID:16079159
- Cbfb (core binding factor beta): Cbfb<tm2.1Spe>/Cbfb<tm2.1Spe> PMID:16940420; Cbfb<tm1Spe>/Cbfb<tm2.1Spe> PMID:16940420
- Foxc1 (forkhead box C1): Foxc1<ch>/Foxc1<ch>
- Alkbh1 (alkB homolog 1, histone H2A dioxygenase): Alkbh1<tm1Klng>/Alkbh1<tm1Klng> PMID:21072209
- Tal (talipes): Tal/Tal<+>; Tal/Tal
- Zeb1 (zinc finger E-box binding homeobox 1): Zeb1<tm2Yhi>/Zeb1<tm2Yhi> PMID:9389660
- Cyp51 (cytochrome P450, family 51): Cyp51<tm1.1Bfro>/Cyp51<tm1.1Bfro> PMID:21705796
- Lrp5 (low density lipoprotein receptor-related protein 5): Lrp5<tm1Jfh>/Lrp5<tm1Jfh> PMID:15142971
- Bmpr1b (bone morphogenetic protein receptor, type 1B): Bmpr1b<tm1Kml>/Bmpr1b<tm1Kml> PMID:10631182; Bmpr1b<Tg(ACTB-FLP)4917Dym>/Bmpr1b<Tg(ACTB-FLP)4917Dym> PMID:10631181
- Rspo2 (R-spondin 2): Rspo2<ftls>/Rspo2<ftls> PMID:12782276; Rspo2<tm1Nuv>/Rspo2<tm1Nuv> PMID:17904116; Rspo2<tm1Hoka>/Rspo2<tm1Hoka> PMID:18067586
- Tbx15 (T-box 15): Tbx15<tm1Akis>/Tbx15<tm1Akis> PMID:15652702
- Sp3 (trans-acting transcription factor 3): Sp3<tm1Sus>/Sp3<tm1Sus> PMID:11472836
- Hoxd12 (homeobox D12): Hoxd12<tm2Ddu>/Hoxd12<tm2Ddu> PMID:8787740; Hoxd12<m1Hsj>/Hoxd12<m1Hsj> PMID:19108020

Further genes annotated to more specific terms (28):
- Adamts17 (ADAM metallopeptidase with thrombospondin type 1 motif 17)
- dde
- En1 (engrailed 1)
- Fanci (Fanconi anemia, complementation group I)
- Fbn1 (fibrillin 1)
- Fbn2 (fibrillin 2)
- Flnb (filamin, beta)
- Fmn1 (formin 1)
- Frem2 (Fras1 related extracellular matrix protein 2)
- Fstl1 (follistatin-like 1)
- Hdlk
- Hoxd (homeobox D cluster)
- Lmbr1 (limb region 1)
- Lrp4 (low density lipoprotein receptor-related protein 4)
- m8Anu
- Mir92-1 (microRNA 92-1)
- Mks1 (MKS transition zone complex subunit 1)
- Mp (micropinna microphthalmia)
- Myo10 (myosin X)
- Pitx1 (paired-like homeodomain transcription factor 1)
- Porcn (porcupine O-acyltransferase)
- Rai1 (retinoic acid induced 1)
- Recql4 (RecQ protein-like 4)
- Rgsc116
- Scube3 (signal peptide, CUB domain, EGF-like 3)
- Wdr19 (WD repeat domain 19)
- Wnt7a (WNT family member 7A)
- Zbtb16 (zinc finger and BTB domain containing 16)

Identifier: MP:0005306
Synonyms: abnormal phalanges morphology; abnormal phalanxes morphology
Parent terms: is a abnormal digit morphology; is a abnormal limb long bone morphology
Child terms with annotated genes: polyphalangy (8); brachyphalangia (23); fused phalanges (20)
